# formation of translation preinitiation complex

Organism: Homo sapiens
Source: Harmonizome dataset GO Biological Process Annotations 2015
Set type: biological process

The joining of the small ribosomal subunit, ternary complex, and mRNA. (Gene Ontology, GO_0001731)

Genes (18):
- EIF3J (eukaryotic translation initiation factor 3 subunit J)
- EIF3B (eukaryotic translation initiation factor 3 subunit B)
- EIF3G (eukaryotic translation initiation factor 3 subunit G)
- MCTS1 (MCTS1 re-initiation and release factor)
- EIF2D (eukaryotic translation initiation factor 2D)
- EIF3C (eukaryotic translation initiation factor 3 subunit C)
- EIF3K (eukaryotic translation initiation factor 3 subunit K)
- EIF3D (eukaryotic translation initiation factor 3 subunit D)
- DENR (density regulated re-initiation and release factor)
- EIF3F (eukaryotic translation initiation factor 3 subunit F)
- EIF3M (eukaryotic translation initiation factor 3 subunit M)
- EIF3CL (eukaryotic translation initiation factor 3 subunit C like)
- EIF3A (eukaryotic translation initiation factor 3 subunit A)
- EIF3L (eukaryotic translation initiation factor 3 subunit L)
- EIF3H (eukaryotic translation initiation factor 3 subunit H)
- EIF3I (eukaryotic translation initiation factor 3 subunit I)
- TICRR (TOPBP1 interacting checkpoint and replication regulator)
- EIF3E (eukaryotic translation initiation factor 3 subunit E)

Link: http://amigo.geneontology.org/amigo/term/GO:0001731
